IFNL4 (Homo sapiens): relations recorded in curated interaction databases

IFNL4 is in a complex with IFNLR1 (IntAct) [PMID 14681455, 30936491]; IL10RB (IntAct) [PMID 14681455, 30936491]; JAK1 (IntAct) [PMID 14681455, 30936491]; TYK2 (IntAct) [PMID 14681455, 30936491].